# HOXA11 (homeobox A11)

Organism: Homo sapiens
Source: ChEA3, GTEx co-expression library
Content: the 300 genes whose expression follows the factor's most closely across GTEx samples

Co-expressed genes (300):
HOXA10, HOXD10, HOXD11, TMEM200B, FRMD6-AS2, HOXD9, PBX1, EMX2, GPR161, HOXD4, TCF23, PGR, HOXD3, KCNG1, RSPO1, RAP2C, HOXA10-AS, TBC1D1, ESR1, BNC2, HOXA6, DENND2B, GJC1, FBXL22, FRMD7,
ATP2B4, TRPC4, MASP1, RAB23, OSR2, BAG2, RAP2C-AS1, HOXA11-AS, RERG, DCP1B, RAMP1, IL17RD, MRGPRF, LINGO2, LINC02310, NXN, LINC01139, COL5A1, DCHS1, ADAMTS19, HAND2-AS1, HOXA9, ADAM33, KLHL13, TBL1X,
TGFB1I1, MITF, EMX2OS, CDKL1, KCNMA1, COL6A1, TSPAN2, STK26, CSRP1, PDLIM7, C1GALT1C1L, SMARCE1, REV3L, CNN1, EMILIN1, MRGPRF-AS1, PTGER3, ILK, GLI3, KCNMA1-AS1, KANK2, ZEB1, ISLR, RAB11FIP2, SLC37A3,
MYLK, ROR2, SLC24A3, SNAPC2, SSC5D, SUPT20HL1, TSHZ3, TIPE3, ADAMTS19-AS1, SERTAD4-AS1, HOXA13, COL6A2, VCL, SHISAL1, CORO1C, ADGRA2, NXNL2, ANKFY1, FLNA, SOX13, SUPT20HL2, WT1, JAZF1, PDZRN3, USP3-AS1,
DET1, HOXA-AS3, CEP89, CAPN6, TNRC18, SETBP1, BCL9, CACNA1C, HOXD8, PGM5-AS1, HAND2, TEAD3, PRSS23, SETMAR, SERTM2, CTPS1, SAXO6, LINC01798, AR, CHRDL2, MAMDC2, MAB21L2, ZFX, LRCH2, NPR2,
SPEG, CZIB, PPP1R12B, SRF, DNAJC13, MSRB3, GLB1L2, MEIS1, KIZ, VPS13B, FOXP2, VEZF1, BMPR1A, RERE, PDGFC, LIMS2, PTK7, CUX1, CTF1, DIP2C, HMCN2, ANGPTL1, LINC02171, PRIMPOL, OPTC,
ZBTB8A, TCEAL1, PARVA, SVIL, CDC42EP3, LINC01797, C10orf143, CC2D2A, ACTA2, TMEM200A, OLFML2A, KLHL23, AMIGO2, SOCS2-AS1, ACTG2, NT5DC3, LCMT1-AS2, PGM5, SYTL4, HOXB-AS3, SULF2, SYDE1, ZNF322, FREM1, ZNF354C,
ACTA2-AS1, ZNF496, TES, OLFML3, HCG11, JCAD, RRP8, TEAD1, SETD1B, PALLD, KCNMB1, MUS81, AFAP1, FERMT2, DORIP1, ARHGEF25, LIPI, LBR, NKX3-2, MARVELD1, TBC1D19, SAP30L, PCDHB7, ZNF516, NFATC4,
TAGLN, SPOP, SMTN, FBXL7, ABL1, ZBTB26, FKBP7, CPED1, PDS5B, ZNF214, KLHL20, MYADM, MEIS2, METTL24, LINC01489, ZNF500, HAND1, HOXA7, KCNQ4, RAI14, WDR70, SMAD4, DDX50, POGLUT2, SPON2,
SPART-AS1, ZNF501, PARD3B, CNTLN, MEIS3, GAS1, SNCAIP, KATNAL1, MBNL1-AS1, ZBTB38, LGALS1, ARHGAP6, CD27-AS1, SLMAP, STON1, RAB34, CASP8AP2, PRKD3, MBNL1, CCDC102A, SIX5, MEF2D, BTBD7, MYL6, HSPG2,
MANBAL, ADAMTS9-AS2, PRICKLE2, BRD3, HMGN4, TLN1, ALDH1A2, MYL9, TTC28, PTMS, ZBTB12, ZNF343, SELENOM, CRTAP, CALD1, POGLUT3, STAG1, LPP, SETD7, PRDM11, PTGFRN, LSM14A, TPM2, WDR1, SMIM28,
IRS1, TCEAL4, RAI2, LEFTY2, ABRAXAS1, ZFTA, PCGF6, MRGPRD, STRA6, SYNPO2, EHBP1L1, DIO3OS, ZNF639, TWSG1, SEMA3C, BNC2-AS1, STK3, PPP1R12A, MOXD1, POMGNT2, RPRD2, ZNF407, ZSCAN21, LMOD1, HECTD2
